Organism: Homo sapiens
Source: Human Phenotype Ontology gene annotations

Genes with this phenotype in their diseases (1):
- WNT3 (Wnt family member 3): tetraamelia syndrome 1 (OMIM:273395)

Phenotype: Peripheral pulmonary vessel aplasia
Identifier: HP:0005316
Parent terms: is a Abnormality of the pulmonary vasculature
